# phosphorylation (GO:0016310)

Organism: Danio rerio
Source: FishEnrichr library GO Biological Process 2018
Set type: genes annotated to a Gene Ontology biological process

Genes (51):
- pnkp (polynucleotide kinase 3'-phosphatase)
- pik3ca (phosphatidylinositol-4,5-bisphosphate 3-kinase, catalytic subunit alpha)
- nim1ka (NIM1 serine/threonine protein kinase a)
- cdk6 (cyclin dependent kinase 6)
- akt3a (AKT serine/threonine kinase 3a)
- pik3cd (phosphatidylinositol-4,5-bisphosphate 3-kinase, catalytic subunit delta)
- cdk1 (cyclin dependent kinase 1)
- pik3cg (phosphatidylinositol-4,5-bisphosphate 3-kinase, catalytic subunit gamma)
- cdk4 (cyclin dependent kinase 4)
- nuak1b (NUAK family, SNF1-like kinase, 1b)
- fam20cb (FAM20C golgi associated secretory pathway kinase b)
- fam20ca (FAM20C golgi associated secretory pathway kinase a)
- dclk2a (doublecortin like kinase 2a)
- bmp2k (BMP2 inducible kinase)
- nrbp2a (nuclear receptor binding protein 2a)
- cdk7 (cyclin dependent kinase 7)
- wnk1a (WNK lysine deficient protein kinase 1a)
- pask (PAS domain containing serine/threonine kinase)
- fam20a (FAM20A golgi associated secretory pathway pseudokinase)
- nuak2 (NUAK family, SNF1-like kinase, 2)
- peak1 (pseudopodium-enriched atypical kinase 1)
- rps6kb1a (ribosomal protein S6 kinase B1a)
- si:dkey-166c18
- melk (maternal embryonic leucine zipper kinase)
- nrbp2b (nuclear receptor binding protein 2b)
- shpk (sedoheptulokinase)
- cdk8 (cyclin dependent kinase 8)
- cdk9 (cyclin dependent kinase 9)
- fam20b (FAM20B glycosaminoglycan xylosylkinase)
- csnk1a1 (casein kinase 1, alpha 1)
- si:ch211-22d5
- fam20cl (family with sequence similarity 20 member C, like)
- sik1 (salt-inducible kinase 1)
- si:dkey-16p21
- rps6ka4 (ribosomal protein S6 kinase A4)
- tefm (transcription elongation factor, mitochondrial)
- zgc:172295 (zgc:172295)
- cdk2 (cyclin dependent kinase 2)
- pim2 (Pim-2 proto-oncogene, serine/threonine kinase)
- phka1b (phosphorylase kinase, alpha 1b (muscle))
- cdk5 (cyclin dependent kinase 5)
- pik3cb (phosphatidylinositol-4,5-bisphosphate 3-kinase, catalytic subunit beta)
- nrbp1 (nuclear receptor binding protein 1)
- rps6kb1b (ribosomal protein S6 kinase B1b)
- nuak1a (NUAK family, SNF1-like kinase, 1a)
- wnk1b (WNK lysine deficient protein kinase 1b)
- cdk12 (cyclin dependent kinase 12)
- cdk13 (cyclin dependent kinase 13)
- cdk10 (cyclin dependent kinase 10)
- rps6ka5 (ribosomal protein S6 kinase A5)
- chek1 (checkpoint kinase 1)
